SK-MEL-24
Homo sapiens, Harmonizome dataset COSMIC Cell Line Gene CNV Profiles

disease: malignant melanoma (Cell Line Ontology, CLO_0009042)

Set type: cell line
Association: gene-cell line associations by copy number variation of gene across cell lines
Measurement: copy number variation by microarray

Low copy number (1):
ZCCHC24
